Relations of Homo sapiens RAB2A in curated interaction databases, through Pathway Commons

RAB2A interacts with ABCB7 (BioGRID) [PMID 26344197]; ABCC1 (BioGRID) [PMID 34079125]; ABCC5 (BioGRID) [PMID 34079125]; ABCD3 (BioGRID) [PMID 34079125, 35271311]; ACADM (BioGRID) [PMID 26344197]; ACBD3 (BioGRID) [PMID 34079125]; ACSL3 (BioGRID) [PMID 34079125]; ACTB (IntAct/BioGRID) [PMID 26496610]; ADAM22 (BioGRID) [PMID 34079125]; ADCY9 (BioGRID) [PMID 34079125]; ADD1 (BioGRID) [PMID 34079125]; ADD3 (BioGRID) [PMID 34079125]; ADGRL2 (BioGRID) [PMID 34079125]; ADIPOR1 (BioGRID) [PMID 34079125]; ADIPOR2 (BioGRID) [PMID 35993436]; AGR2 (BioGRID) [PMID 30575818]; AKAP1 (BioGRID) [PMID 34079125]; AKAP12 (IntAct/BioGRID) [PMID 26496610]; AKT2 (BioGRID) [PMID 34079125]; ALCAM (BioGRID) [PMID 34079125]; ANLN (BioGRID) [PMID 31586073]; ANO6 (BioGRID) [PMID 34079125]; APBB1 (BioGRID) [PMID 34079125]; APRT (BioGRID) [PMID 26344197]; ARF1 (BioGRID) [PMID 26344197, 34079125].
RAB2A interacts with ARF6 (BioGRID) [PMID 34079125]; ARFGEF1 (BioGRID) [PMID 34079125]; ARFGEF3 (BioGRID) [PMID 34079125]; ARFIP1 (BioGRID) [PMID 34079125]; ARHGAP1 (BioGRID) [PMID 34079125]; ARHGAP21 (BioGRID) [PMID 34079125]; ARL13B (BioGRID) [PMID 34079125]; ARL3 (BioGRID) [PMID 34079125]; ARL6IP1 (BioGRID) [PMID 35271311]; ARL8B (BioGRID) [PMID 26344197]; ASIC1 (BioGRID) [PMID 34079125]; ASS1 (IntAct/BioGRID) [PMID 26496610]; ATF2 (IntAct/BioGRID) [PMID 22304920]; ATF6B (BioGRID) [PMID 26186194]; ATP11C (BioGRID) [PMID 34079125]; ATP13A3 (BioGRID) [PMID 34079125]; ATP1A1 (BioGRID) [PMID 26344197, 34079125]; ATP2B1 (BioGRID) [PMID 34079125]; ATP6V0D1 (IntAct/BioGRID) [PMID 26344197, 26496610]; ATP6V1A (BioGRID) [PMID 26344197]; ATP6V1B2 (IntAct/BioGRID) [PMID 26496610]; ATP6V1H (IntAct/BioGRID) [PMID 26496610]; ATP7A (BioGRID) [PMID 34079125]; BASP1 (BioGRID) [PMID 34079125]; BCAP29 (BioGRID) [PMID 26344197].
RAB2A interacts with BCAP31 (BioGRID) [PMID 26344197]; BCR (BioGRID) [PMID 34079125]; BET1L (BioGRID) [PMID 34079125]; BIRC3 (BioGRID) [PMID 30948266]; BLTP3B (BioGRID) [PMID 34079125]; BLZF1 (IntAct/BioGRID/HPRD) [PMID 11739401, 25416956, 31515488, 32296183]; BRAF (BioGRID) [PMID 34079125]; BSG (BioGRID) [PMID 34079125, 34709727]; C3AR1 (IntAct/BioGRID) [PMID 28514442, 33961781]; CALCOCO2 (BioGRID) [PMID 33545068]; CANT1 (BioGRID) [PMID 34079125]; CANX (BioGRID) [PMID 26344197, 35271311]; CAV1 (IntAct/BioGRID) [PMID 26496610, 34079125]; CAVIN1 (IntAct/BioGRID) [PMID 26496610]; CBFB (IntAct/BioGRID) [PMID 20195357]; CCDC125 (IntAct/BioGRID) [PMID 32296183]; CCDC47 (BioGRID) [PMID 34079125]; CCDC8 (BioGRID) [PMID 34079125]; CCDC88A (BioGRID) [PMID 34079125]; CCM2 (BioGRID) [PMID 34079125]; CD177 (IntAct) [PMID 21193407]; CD99 (BioGRID) [PMID 34079125]; CD99L2 (BioGRID) [PMID 34079125]; CDC42 (BioGRID) [PMID 31871319]; CDC42BPA (BioGRID) [PMID 34079125].
RAB2A interacts with CDC42EP1 (BioGRID) [PMID 34079125]; CDC73 (BioGRID) [PMID 27462432]; CDCA3 (BioGRID) [PMID 34079125]; CDK16 (BioGRID) [PMID 34079125]; CEMIP2 (BioGRID) [PMID 34079125]; CEP290 (IntAct/BioGRID) [PMID 26638075]; CEP43 (IntAct/BioGRID) [PMID 26638075]; CEP97 (IntAct/BioGRID) [PMID 26638075]; CFL2 (IntAct/BioGRID) [PMID 32296183]; CFTR (IntAct) [PMID 36012204]; CHCHD3 (IntAct/BioGRID) [PMID 26496610]; CHM (BioGRID) [PMID 34079125]; CHML (BioGRID) [PMID 34079125]; CHMP2A (IntAct/BioGRID) [PMID 26496610]; CHMP4B (BioGRID) [PMID 31586073]; CHPT1 (BioGRID) [PMID 34079125]; CLCN7 (BioGRID) [PMID 34079125]; CLEC16A (BioGRID) [PMID 36538041]; CNNM3 (BioGRID) [PMID 34079125]; CNP (BioGRID) [PMID 34079125]; CNTRL (IntAct/BioGRID) [PMID 26638075]; CNTROB (IntAct/BioGRID) [PMID 26638075]; COLEC12 (BioGRID) [PMID 34079125]; COMT (IntAct/BioGRID) [PMID 27173435]; COQ8A (IntAct/BioGRID) [PMID 32707033].
RAB2A interacts with COX6C (IntAct/BioGRID) [PMID 26496610]; CPD (BioGRID) [PMID 34079125]; CSNK1G3 (BioGRID) [PMID 34079125]; CTBP1 (IntAct) [PMID 31041561]; CTNND1 (BioGRID) [PMID 34079125]; CTSA (BioGRID) [PMID 22939629]; CXADR (BioGRID) [PMID 34079125]; CYB5B (BioGRID) [PMID 34079125]; CYB5R3 (BioGRID) [PMID 31536960]; DAD1 (BioGRID) [PMID 35271311]; DCBLD1 (BioGRID) [PMID 34079125]; DCP1A (BioGRID) [PMID 35271311]; DCTN1 (IntAct/BioGRID) [PMID 26638075]; DDOST (BioGRID) [PMID 35271311]; DENND4C (BioGRID) [PMID 34079125]; DENND6A (BioGRID) [PMID 34079125]; DEPDC1B (BioGRID) [PMID 34079125]; DHCR7 (BioGRID) [PMID 34079125]; DLG1 (BioGRID) [PMID 34079125]; DNAAF2 (BioGRID) [PMID 26186194]; DOCK6 (IntAct/BioGRID) [PMID 26496610]; DOLPP1 (BioGRID) [PMID 34079125]; DSC2 (BioGRID) [PMID 34079125]; DSG2 (BioGRID) [PMID 34079125]; DTNA (BioGRID) [PMID 34079125].
RAB2A interacts with ECE1 (BioGRID) [PMID 34079125]; EEF1A1 (BioGRID) [PMID 26344197]; EFNB1 (BioGRID) [PMID 34079125]; EFNB2 (BioGRID) [PMID 34079125]; EFR3A (BioGRID) [PMID 34079125]; EFR3B (BioGRID) [PMID 34079125]; EMC1 (BioGRID) [PMID 27342126]; EPB41 (IntAct) [PMID 17353931]; EPB41L1 (BioGRID) [PMID 34079125]; EPB41L2 (BioGRID) [PMID 34079125]; EPB41L5 (BioGRID) [PMID 34079125]; EPHA2 (BioGRID) [PMID 34079125]; EPHA7 (BioGRID) [PMID 34079125]; EPHB2 (BioGRID) [PMID 34079125]; EPHB4 (BioGRID) [PMID 34079125]; ERLIN2 (BioGRID) [PMID 22939629]; ESYT2 (BioGRID) [PMID 34079125]; ETFA (BioGRID) [PMID 26344197]; EZH2 (BioGRID) [PMID 36517590]; F11R (BioGRID) [PMID 34079125]; FAF2 (BioGRID) [PMID 34079125]; FAM114A1 (IntAct/BioGRID) [PMID 25416956, 31515488, 32296183]; FAM114A2 (IntAct/BioGRID) [PMID 32296183, 34079125]; FAM131B (BioGRID) [PMID 34079125]; FAM135A (BioGRID) [PMID 34079125].
RAB2A interacts with FAM83B (BioGRID) [PMID 34079125]; FAM91A1 (BioGRID) [PMID 34079125]; FBF1 (IntAct/BioGRID) [PMID 26638075]; FERMT2 (BioGRID) [PMID 34079125]; FHIP1B (IntAct) [PMID 34882091]; FHIP2A (IntAct) [PMID 34882091]; FLCN (BioGRID) [PMID 28656962]; FLOT1 (IntAct/BioGRID) [PMID 26496610]; FLOT2 (IntAct/BioGRID) [PMID 22939629, 26496610]; FLVCR1 (BioGRID) [PMID 34079125]; FMN2 (BioGRID) [PMID 34079125]; FMNL2 (BioGRID) [PMID 34079125]; FRMD1 (IntAct/BioGRID) [PMID 32296183]; GAA (BioGRID) [PMID 34133714]; GAPDH (HPRD) [PMID 15485821]; GARIN1A (IntAct/BioGRID) [PMID 28514442, 32296183, 33961781]; GARIN4 (IntAct/BioGRID) [PMID 32296183]; GARIN6 (IntAct/BioGRID/HPRD) [PMID 16189514, 25416956, 32296183]; GBF1 (BioGRID) [PMID 34079125]; GCC2 (BioGRID) [PMID 34079125]; GDI1 (IntAct/BioGRID) [PMID 28514442, 35271311]; GDI2 (BioGRID/HPRD) [PMID 10512627, 34079125, 35271311]; GJA1 (BioGRID) [PMID 34079125]; GMDS (BioGRID) [PMID 26344197]; GNAI2 (BioGRID) [PMID 34079125].
RAB2A interacts with GOLGA2 (IntAct/BioGRID/HPRD) [PMID 11739401, 16189514, 25416956, 32296183, 35271311]; GOLGA3 (BioGRID) [PMID 34079125]; GOLGA4 (BioGRID) [PMID 34079125]; GOLGA5 (BioGRID) [PMID 34079125]; GOLGB1 (BioGRID) [PMID 34079125]; GOPC (BioGRID) [PMID 34079125]; GORASP2 (BioGRID/HPRD) [PMID 11739401, 34079125, 35271311]; GOSR1 (BioGRID) [PMID 34079125]; GPR108 (BioGRID) [PMID 34079125]; GPRC5C (BioGRID) [PMID 34079125]; GPRIN3 (BioGRID) [PMID 34079125]; HAX1 (BioGRID) [PMID 26186194]; HCCS (IntAct/BioGRID) [PMID 27173435]; HDLBP (BioGRID) [PMID 36244648]; HES6 (IntAct/BioGRID) [PMID 32296183]; HLA-A (BioGRID) [PMID 34079125]; HLA-B (IntAct) [PMID 17353931]; HMOX2 (BioGRID) [PMID 34079125]; HNF4A (BIND) [PMID 14988562]; HNRNPA0 (BioGRID) [PMID 22939629]; HNRNPU (BioGRID) [PMID 26344197]; HOXB5 (BioGRID) [PMID 26186194]; HSD17B12 (BioGRID) [PMID 34079125]; ICA1 (IntAct/BioGRID) [PMID 25416956, 29892012]; IGF2BP1 (BioGRID) [PMID 26344197].
RAB2A interacts with IGF2BP3 (BioGRID) [PMID 26344197]; IGF2R (BioGRID) [PMID 34079125]; IGSF3 (BioGRID) [PMID 34079125]; ILF3 (BioGRID) [PMID 22939629]; INPP5F (BioGRID) [PMID 34079125]; IQGAP1 (BioGRID) [PMID 34079125]; IRS4 (BioGRID) [PMID 34079125]; ITGA2 (BioGRID) [PMID 34079125]; ITGA4 (BioGRID) [PMID 34079125]; ITGA5 (BioGRID) [PMID 34079125]; ITGA6 (BioGRID) [PMID 34079125]; ITGB1 (BioGRID) [PMID 34079125]; ITGB5 (BioGRID) [PMID 34079125]; JAM3 (BioGRID) [PMID 34079125]; JPH1 (BioGRID) [PMID 34079125]; KCNB2 (BioGRID) [PMID 34079125]; KIAA0319L (BioGRID) [PMID 34079125]; KIAA1549 (BioGRID) [PMID 34079125]; KIDINS220 (BioGRID) [PMID 34079125]; KIF14 (BioGRID) [PMID 31586073]; KIRREL1 (BioGRID) [PMID 34079125]; KLHDC2 (IntAct/BioGRID) [PMID 28514442, 33961781]; KRIT1 (BioGRID) [PMID 34079125]; KRTCAP2 (BioGRID) [PMID 35271311]; LAMP1 (BioGRID) [PMID 35271311].
RAB2A interacts with LAMP2 (BioGRID) [PMID 34079125]; LAMP3 (BioGRID) [PMID 34079125]; LAMTOR1 (BioGRID) [PMID 34079125]; LAMTOR2 (BioGRID) [PMID 35271311]; LAMTOR3 (BioGRID) [PMID 22939629]; LEMD3 (BioGRID) [PMID 35831314]; LGALS9 (BioGRID) [PMID 31995728]; LLGL1 (BioGRID) [PMID 34079125]; LMAN1 (BioGRID) [PMID 34079125]; LNPEP (BioGRID) [PMID 34079125]; LONP1 (BioGRID) [PMID 34079125]; LRP2 (BioGRID) [PMID 34079125]; LRP8 (BioGRID) [PMID 34079125]; LRRC49 (BioGRID) [PMID 34079125]; LRRC57 (BioGRID) [PMID 34079125]; LSR (BioGRID) [PMID 34079125]; LYN (BioGRID) [PMID 34079125]; MAP1LC3B (BioGRID) [PMID 33545068]; MAPK6 (IntAct/BioGRID) [PMID 21900206]; MAPKAPK3 (IntAct/BioGRID) [PMID 21900206]; MAPT (IntAct) [PMID 26269332, 32812023, 35063084]; MARCKS (BioGRID) [PMID 34079125]; MARCKSL1 (BioGRID) [PMID 34079125]; MARK2 (BioGRID) [PMID 34079125]; MARK3 (BioGRID) [PMID 34079125].
RAB2A interacts with MARVELD2 (BioGRID) [PMID 34079125]; MB21D2 (BioGRID) [PMID 34079125]; MCAM (BioGRID) [PMID 34079125]; MCC (IntAct) [PMID 17353931]; MFSD8 (BioGRID) [PMID 34079125]; MGST1 (BioGRID) [PMID 31536960]; MIF (BioGRID) [PMID 35271311]; MOB1B (BioGRID) [PMID 37536630]; MOB4 (BioGRID) [PMID 37536630]; MPP7 (BioGRID) [PMID 34079125]; MPZL1 (BioGRID) [PMID 34079125]; MYL6 (BioGRID) [PMID 26344197]; MYO18A (BioGRID) [PMID 34079125]; MYO5A (BioGRID) [PMID 34079125]; NBEA (BioGRID) [PMID 34079125]; NCAM1 (BioGRID) [PMID 34079125]; NDC1 (BioGRID) [PMID 34079125]; NDRG1 (BioGRID) [PMID 34079125]; NECTIN2 (BioGRID) [PMID 34079125]; NIN (IntAct/BioGRID) [PMID 26638075]; NISCH (BioGRID) [PMID 34079125]; NOTCH1 (BioGRID) [PMID 34079125]; NOTCH2 (BioGRID) [PMID 34079125]; NPC1 (BioGRID) [PMID 33144569]; NR2C2 (BioGRID) [PMID 30463901].
RAB2A interacts with NRP1 (BioGRID) [PMID 34709727]; NUMB (BioGRID) [PMID 34079125]; OBSL1 (BioGRID) [PMID 34079125]; OCIAD1 (BioGRID) [PMID 34079125]; OCLN (BioGRID) [PMID 34079125]; OFD1 (IntAct/BioGRID) [PMID 26638075]; OSBPL11 (BioGRID) [PMID 34079125]; OST4 (BioGRID) [PMID 35271311]; OSTC (BioGRID) [PMID 35271311]; PAK4 (BioGRID) [PMID 34079125]; PCDH7 (BioGRID) [PMID 34079125]; PDXDC1 (BioGRID) [PMID 34079125]; PEAK1 (BioGRID) [PMID 34079125]; PGRMC2 (BioGRID) [PMID 34079125]; PHB1 (IntAct/BioGRID) [PMID 26344197, 26496610, 34079125]; PHB2 (IntAct/BioGRID) [PMID 26496610]; PI4KA (BioGRID) [PMID 34079125]; PIK3R1 (BioGRID) [PMID 34079125]; PIK3R2 (BioGRID) [PMID 34079125]; PIP4P1 (BioGRID) [PMID 35271311]; PIP5K1A (BioGRID) [PMID 34079125]; PKP2 (BioGRID) [PMID 34079125]; PKP4 (BioGRID) [PMID 34079125]; PLCB1 (BioGRID) [PMID 34079125]; PLCH1 (BioGRID) [PMID 34079125].
RAB2A interacts with PLD1 (BioGRID) [PMID 34079125]; PLEKHA4 (BioGRID) [PMID 31091453]; PLPP1 (BioGRID) [PMID 34079125]; PLPP3 (BioGRID) [PMID 34079125]; PLXNB2 (BioGRID) [PMID 34079125]; PMAIP1 (IntAct/BioGRID) [PMID 32296183, 32913203]; POC5 (IntAct/BioGRID) [PMID 26638075]; PPFIA1 (BioGRID) [PMID 34079125]; PPFIBP1 (BioGRID) [PMID 34079125]; PPP1R9A (BioGRID) [PMID 34079125]; PRKCI (HPRD) [PMID 14570876]; PRKCQ (BioGRID) [PMID 34079125]; PRRT4 (BioGRID) [PMID 34079125]; PSD3 (BioGRID) [PMID 34079125]; PTBP1 (BioGRID) [PMID 26344197]; PTPRF (BioGRID) [PMID 34079125]; PTPRG (BioGRID) [PMID 34079125]; PUF60 (IntAct/BioGRID) [PMID 26496610]; RAB11A (BioGRID) [PMID 26344197]; RAB14 (BioGRID) [PMID 34079125]; RAB1A (BioGRID) [PMID 26344197, 34079125, 35271311]; RAB1B (BioGRID) [PMID 26344197, 34079125, 35271311]; RAB23 (BioGRID) [PMID 34079125]; RAB2B (IntAct/BioGRID) [PMID 28514442, 33961781]; RAB35 (BioGRID) [PMID 34079125].
RAB2A interacts with RAB3B (BioGRID) [PMID 34079125]; RAB4A (BioGRID) [PMID 37232246]; RAB5A (BioGRID) [PMID 26344197]; RAB5B (BioGRID) [PMID 26344197]; RAB5C (BioGRID) [PMID 26344197]; RAB6A (BioGRID) [PMID 26344197, 34079125]; RAB6B (BioGRID) [PMID 26344197]; RAB7A (IntAct/BioGRID) [PMID 26344197, 26496610, 34079125, 35271311]; RAB8B (BioGRID) [PMID 34079125]; RABAC1 (BioGRID) [PMID 35271311]; RAC1 (BioGRID) [PMID 26344197, 31871319]; RAC2 (BioGRID) [PMID 31871319]; RAC3 (BioGRID) [PMID 31871319]; RAF1 (BioGRID) [PMID 34079125, 36244648]; RALGAPA1 (BioGRID) [PMID 34079125]; RANBP1 (BioGRID) [PMID 35271311]; RASAL2 (BioGRID) [PMID 34079125]; RBM11 (BioGRID) [PMID 34079125]; RBM39 (BioGRID) [PMID 28302793]; RBSN (HPRD) [PMID 16034420]; RELCH (BioGRID) [PMID 34079125]; RELL1 (BioGRID) [PMID 34079125]; RER1 (BioGRID) [PMID 35271311]; RGS2 (IntAct/BioGRID) [PMID 21900206]; RHOA (BioGRID) [PMID 31871319].
RAB2A interacts with RHOB (BioGRID) [PMID 31871319]; RHOBTB2 (BioGRID) [PMID 31871319]; RHOC (BioGRID) [PMID 31871319]; RHOD (BioGRID) [PMID 31871319]; RHOF (BioGRID) [PMID 31871319]; RHOG (BioGRID) [PMID 31871319]; RHOH (BioGRID) [PMID 31871319]; RHOJ (BioGRID) [PMID 31871319]; RHOU (BioGRID) [PMID 31871319]; RIN3 (IntAct/BioGRID) [PMID 32552912]; RND2 (BioGRID) [PMID 31871319]; RNF149 (BioGRID) [PMID 33961781]; RNF26 (BioGRID) [PMID 26186194]; RNF4 (BioGRID) [PMID 29180619]; ROCK1 (BioGRID) [PMID 34079125]; ROCK2 (BioGRID) [PMID 34079125]; ROR2 (BioGRID) [PMID 34079125]; RP2 (BioGRID) [PMID 34079125]; RPA1 (BioGRID) [PMID 24332808]; RPA2 (BioGRID) [PMID 24332808]; RPA3 (BioGRID) [PMID 24332808]; RPN1 (BioGRID) [PMID 26344197, 34079125, 35271311]; RPN2 (BioGRID) [PMID 35271311]; RPS27A (BioGRID) [PMID 26344197, 34079125]; RTN4 (BioGRID) [PMID 35271311].
RAB2A interacts with RUFY1 (BioGRID) [PMID 34079125]; RUFY3 (BioGRID) [PMID 34079125]; RYBP (IntAct) [PMID 34316702]; SCAMP1 (BioGRID) [PMID 34079125, 35271311]; SCAMP2 (BioGRID) [PMID 35271311]; SCAMP3 (BioGRID) [PMID 34079125]; SCARB1 (BioGRID) [PMID 34079125]; SCLT1 (IntAct/BioGRID) [PMID 26638075]; SEC22B (BioGRID) [PMID 34079125]; SEC61B (BioGRID) [PMID 35271311]; SELENOI (BioGRID) [PMID 35271311]; SEPTIN7 (BioGRID) [PMID 34079125]; SFT2D2 (BioGRID) [PMID 34079125]; SFT2D3 (BioGRID) [PMID 34079125, 35271311]; SGMS1 (BioGRID) [PMID 34079125]; SGSM2 (BioGRID) [PMID 21808068]; SLC12A2 (BioGRID) [PMID 34079125]; SLC12A4 (BioGRID) [PMID 34079125]; SLC12A6 (BioGRID) [PMID 34079125]; SLC12A7 (BioGRID) [PMID 34079125]; SLC16A1 (BioGRID) [PMID 34079125]; SLC19A1 (BioGRID) [PMID 34079125]; SLC1A3 (BioGRID) [PMID 34079125]; SLC1A5 (BioGRID) [PMID 34079125]; SLC20A2 (BioGRID) [PMID 34079125].
RAB2A interacts with SLC25A10 (BioGRID) [PMID 34079125]; SLC25A41 (BioGRID) [PMID 26186194]; SLC26A11 (BioGRID) [PMID 34079125]; SLC26A2 (BioGRID) [PMID 34079125]; SLC29A1 (BioGRID) [PMID 34079125]; SLC2A1 (BioGRID) [PMID 34079125]; SLC30A1 (BioGRID) [PMID 34079125]; SLC30A5 (BioGRID) [PMID 34079125]; SLC30A6 (BioGRID) [PMID 34079125]; SLC30A9 (BioGRID) [PMID 34079125]; SLC33A1 (BioGRID) [PMID 34079125]; SLC35A2 (BioGRID) [PMID 34079125]; SLC38A1 (BioGRID) [PMID 34079125]; SLC38A2 (BioGRID) [PMID 34079125]; SLC38A9 (BioGRID) [PMID 34079125]; SLC39A10 (BioGRID) [PMID 34079125]; SLC39A14 (BioGRID) [PMID 34079125]; SLC39A6 (BioGRID) [PMID 34079125]; SLC3A2 (BioGRID) [PMID 34079125]; SLC4A2 (BioGRID) [PMID 34079125]; SLC4A7 (BioGRID) [PMID 34079125]; SLC5A3 (BioGRID) [PMID 34079125]; SLC6A15 (BioGRID) [PMID 34079125]; SLC6A6 (BioGRID) [PMID 34079125]; SLC6A8 (BioGRID) [PMID 34079125].
RAB2A interacts with SLC7A1 (BioGRID) [PMID 34079125]; SLC7A11 (BioGRID) [PMID 34079125]; SLC7A2 (BioGRID) [PMID 34079125]; SLC7A5 (BioGRID) [PMID 34079125]; SLC7A6 (BioGRID) [PMID 34079125]; SLC9A1 (BioGRID) [PMID 34079125]; SLCO4A1 (BioGRID) [PMID 34079125]; SNAP23 (BioGRID) [PMID 34079125]; SNAP29 (BioGRID) [PMID 34079125]; SNAP47 (BioGRID) [PMID 34079125]; SNAPIN (BioGRID) [PMID 34079125]; SNRNP27 (IntAct/BioGRID) [PMID 28514442]; SNX3 (BioGRID) [PMID 34079125]; SOAT1 (IntAct/BioGRID) [PMID 26496610]; SPICE1 (IntAct/BioGRID) [PMID 26638075]; SPRTN (BioGRID) [PMID 33567341]; SPRY4 (BioGRID) [PMID 34079125]; SPTBN1 (BioGRID) [PMID 34079125]; SPTBN2 (BioGRID) [PMID 34079125]; SQSTM1 (BioGRID) [PMID 33545068]; SRC (BioGRID) [PMID 34079125]; SSR4 (BioGRID) [PMID 26344197]; STAMBPL1 (IntAct/BioGRID) [PMID 21516116, 25416956, 32296183]; STEAP3 (BioGRID) [PMID 34079125]; STOM (BioGRID) [PMID 26496610].
RAB2A interacts with STT3B (BioGRID) [PMID 34079125, 35271311]; STX12 (BioGRID) [PMID 35271311]; STX5 (BioGRID) [PMID 35271311]; STX7 (BioGRID) [PMID 34079125, 35271311]; SUCLA2 (BioGRID) [PMID 26344197]; SUCLG2 (BioGRID) [PMID 26344197]; SUSD5 (BioGRID) [PMID 34079125]; TAGLN (IntAct) [PMID 32774160]; TBC1D10B (BioGRID) [PMID 34079125]; TBC1D25 (IntAct/BioGRID) [PMID 16923123, 32296183]; TBC1D9 (BioGRID) [PMID 34079125]; TES (BioGRID) [PMID 26344197]; TEX101 (IntAct/BioGRID) [PMID 30097533]; TFRC (BioGRID) [PMID 34079125]; TIAM1 (BioGRID) [PMID 34079125]; TIFAB (IntAct) [PMID 32101751]; TIMM23 (BioGRID) [PMID 34079125]; TIPARP (BioGRID) [PMID 35439318]; TJAP1 (BioGRID) [PMID 34079125]; TKFC (BioGRID) [PMID 35271311]; TM9SF2 (BioGRID) [PMID 35271311]; TMED10 (BioGRID) [PMID 35271311]; TMED2 (BioGRID) [PMID 35271311]; TMEM109 (IntAct/BioGRID) [PMID 26496610]; TMEM165 (BioGRID) [PMID 34079125].
RAB2A interacts with TMEM17 (IntAct/BioGRID) [PMID 26638075]; TMEM185A (BioGRID) [PMID 26186194]; TMEM199 (BioGRID) [PMID 34079125]; TMEM222 (BioGRID) [PMID 34079125]; TMEM237 (BioGRID) [PMID 34079125]; TMEM67 (IntAct/BioGRID) [PMID 26638075]; TMEM70 (IntAct/BioGRID) [PMID 32296183]; TMEM87A (BioGRID) [PMID 34079125]; TMF1 (BioGRID) [PMID 34079125]; TNKS1BP1 (BioGRID) [PMID 34079125]; TOMM20 (BioGRID) [PMID 35271311]; TOMM40 (BioGRID) [PMID 31536960, 35271311]; TOMM5 (BioGRID) [PMID 31536960, 35271311]; TPD52 (BioGRID) [PMID 34079125]; TPD52L2 (BioGRID) [PMID 34079125]; TPGS1 (BioGRID) [PMID 34079125]; TRIM25 (BioGRID) [PMID 29117863]; TRIM67 (BioGRID) [PMID 36215168]; TRIM7 (IntAct/BioGRID) [PMID 32296183]; TRIP11 (BioGRID) [PMID 34079125]; TRIP13 (BioGRID) [PMID 34079125]; TRIP4 (BioGRID) [PMID 27684187]; TRPM4 (BioGRID) [PMID 34079125]; TRPM7 (BioGRID) [PMID 34079125]; TSC1 (BioGRID) [PMID 34079125].
RAB2A interacts with TUBB2A (BioGRID) [PMID 34079125]; TULP3 (BioGRID) [PMID 34079125]; UBA52 (BioGRID) [PMID 26344197, 34079125]; UBB (BioGRID) [PMID 26344197, 34079125]; UBC (BioGRID) [PMID 26344197, 34079125]; UBIAD1 (BioGRID) [PMID 34079125]; UPF3B (BioGRID) [PMID 34079125]; VAMP2 (BioGRID) [PMID 34079125]; VAMP3 (BioGRID) [PMID 34079125, 35271311]; VAMP4 (BioGRID) [PMID 34079125]; VAMP7 (BioGRID) [PMID 34079125]; VANGL1 (BioGRID) [PMID 34079125]; VANGL2 (BioGRID) [PMID 34079125]; VAPA (BioGRID) [PMID 35271311]; VCP (BioGRID) [PMID 35562734]; VDAC1 (IntAct/BioGRID) [PMID 26496610, 31536960, 35271311]; VDAC2 (BioGRID) [PMID 31536960, 35271311]; VDAC3 (BioGRID) [PMID 31536960, 35271311]; VEZT (BioGRID) [PMID 34079125]; VHL (IntAct) [PMID 17353931]; VIRMA (BioGRID) [PMID 29507755]; VPS13A (BioGRID) [PMID 34079125]; VPS13C (BioGRID) [PMID 34079125]; VPS45 (BioGRID) [PMID 34079125]; VPS53 (BioGRID) [PMID 34079125].
RAB2A interacts with VTI1A (BioGRID) [PMID 34079125]; WDR20 (BioGRID) [PMID 34079125]; WDR41 (BioGRID) [PMID 34079125]; WDR45 (BioGRID) [PMID 34079125]; WDR6 (BioGRID) [PMID 34079125]; WLS (BioGRID) [PMID 34079125]; YES1 (BioGRID) [PMID 34079125]; YIPF3 (BioGRID) [PMID 34079125]; YIPF5 (BioGRID) [PMID 35271311]; YKT6 (BioGRID) [PMID 34079125]; ZDHHC5 (BioGRID) [PMID 34079125]; ZFPL1 (BioGRID) [PMID 34079125]; ZFYVE27 (IntAct/BioGRID) [PMID 28514442]; ZRANB1 (BioGRID) [PMID 35944360].